Organism: Homo sapiens
Source: miEAA, NPInter precursor

microRNAs (3):
hsa-mir-320a, hsa-mir-30c-1, hsa-mir-24-1

microRNA set: ARF3
